Organism: Homo sapiens
Source: DISEASES (Jensen lab), knowledge channel; confidence from 1 to 5

Genes annotated directly (2):
- FLG (filaggrin): confidence 5, MedlinePlus
- CARD11 (caspase recruitment domain family member 11): confidence 5, MedlinePlus

Term: allergic contact dermatitis
A contact dermatitis that is an allergic skin reaction to foreign chemical or substances leading to red, itchy, weepy reaction where the skin has come into contact with a substance that the immune system recognizes as foreign.
Identifier: DOID:3042
Synonyms: Allergic Contact Dermatitides; allergic eczema; Allergic Eczematous Dermatitides; Allergic Eczematous Dermatitis; atopic eczema
Parent terms: is a contact dermatitis; is a Delayed Hypersensitivity
Child terms with annotated genes: atopic dermatitis (2)
